Organism: Homo sapiens
Source: HGNC gene groups

Members (3):
- STK24 (serine/threonine kinase 24)
- STK25 (serine/threonine kinase 25)
- STK26 (serine/threonine kinase 26)

Gene group: STK24/STK25/ST26 kinase family
References: PMID:17127342.
Identifier: HGNC group 3774
Parent terms: subgroup of MST kinase family (MST)
